# OL-92

Organism: Homo sapiens
Source: DSigDB
Evidence: ChEMBL activity

Targets (1):
- FAAH (fatty acid amide hydrolase)
